Organism: Mus musculus
Source: miEAA, GO Annotations indirect mature

microRNAs (2):
- mmu-miR-329-3p
- mmu-miR-362-3p

microRNA set: Golgi to plasma membrane transport vesicle (GO:0070319)
